positive regulation of action potential
Bos taurus, Gene Ontology annotations

Any process that activates or increases the frequency, rate or extent of action potential creation, propagation or termination. This typically occurs via modulation of the activity or expression of voltage-gated ion channels.

Identifier: GO:0045760
Synonyms: up regulation of action potential; up-regulation of action potential; upregulation of action potential
Parent terms: is a positive regulation of biological process; is a regulation of action potential
Regulates: positively regulates action potential
Child terms with annotated genes: positive regulation of neuronal action potential (1)
Aspect: biological process
Evidence codes: IBA biological aspect of ancestor

Genes annotated directly (1):
- NPS (neuropeptide S): involved in, IBA

Further genes annotated to more specific terms (1):
- GBA1 (glucosylceramidase beta 1)
